Hyperlysinemia
Homo sapiens, Enrichr library Rare Diseases AutoRIF ARCHS4 Predictions

Set type: genes associated with a disease
Resource: https://amp.pharm.mssm.edu/geneshot/

Genes (200):
A1CF, AADAC, ABCB11, ABCB4, ABCG5, ABCG8, ACO1, ACOT12, ACOX2, ACSM2A, ACSM2B, ACSM5, ACY1, ADH1A, ADH1B, ADH1C, ADH4, ADH6, AFM, AGXT, AGXT2, AKR1C4, AKR7A3, ALB, ALDH1L1,
ALDH3A2, ALDH4A1, ALDOB, AMBP, ANG, ANGPTL3, AOX1, APCS, APOA5, APOC1, APOC2, APOC3, APOC4, APOC4-APOC2, APOF, APOH, ARG1, ASGR2, ASL, ASS1, BAAT, BHMT, BHMT2, C3P1, C4BPA,
C6, C8A, C8B, C9, CERS2, CES1, CFHR1, CFHR2, CFHR3, CFHR5, CMBL, CPB2, CREB3L3, CYB5A, CYP2A6, CYP2C18, CYP2C8, CYP2C9, CYP2D6, CYP2E1, CYP2J2, CYP3A4, CYP4A11, CYP4A22, CYP4F2,
CYP7A1, CYP8B1, DAO, DIO1, DPYS, ECHS1, EHHADH, ENTPD5, EPHX1, F11, F12, F13B, F2, F7, F9, FBP1, FETUB, FGA, FGB, FGG, FGL1, FMO3, FTCD, G6PC1, GATM,
GBA3, GBP7, GJB1, GLDC, GLYAT, GLYATL1, GLYCTK, GYS2, HABP2, HAO1, HAO2, HGD, HMGCS2, HP, HPD, HPN, HPR, HPX, HRG, HSD17B4, HSD17B6, IDH1, INHBC, ITIH1, ITIH4,
KHK, KLKB1, KNG1, LPA, MAOB, MAT1A, MBL2, MGST1, MTARC2, MTND4P20, MTTP, NAT2, NR1H4, NR1I2, ORM1, ORM2, PAH, PC, PCK1, PCK2, PGLYRP2, PIPOX, PLA2G12B, PLG, PLGLB2,
PON1, POR, PRAP1, PROC, PRODH2, PTGR1, RARRES2, RBP4, REEP6, RGN, RIDA, RP11-35N6.6, RP11-400G3.5, RP4-608O15.3, RTP3, SAA4, SEC16B, SELENOP, SERPINA1, SERPINA4, SERPINC1, SHMT1, SLC10A1, SLC22A1, SLC22A7,
SLC25A18, SLC25A47, SLC28A1, SLC2A2, SLC38A3, SLCO1B1, SULT2A1, TAT, TDO2, TF, TMEM176A, TMEM82, TMPRSS6, TSKU, TST, UGT1A1, UGT1A3, UGT1A4, UGT1A9, UGT2B10, UGT2B15, UGT2B4, UGT2B7, UROC1, VTN
